# PMC3477860 F4

Organism: Homo sapiens
Source: Enrichr library PFOCR Pathways 2023
Set type: genes read from a pathway figure of a published paper
Resource: https://pfocr.wikipathways.org/

Genes (25):
- IL22 (interleukin 22)
- IL10RB (interleukin 10 receptor subunit beta)
- IRF9 (interferon regulatory factor 9)
- STAT3 (signal transducer and activator of transcription 3)
- IRF1 (interferon regulatory factor 1)
- IRF8 (interferon regulatory factor 8)
- CD40 (CD40 molecule)
- JAK1 (Janus kinase 1)
- GAK (cyclin G associated kinase)
- IL21R (interleukin 21 receptor)
- IL22B
- IL12RB1 (interleukin 12 receptor subunit beta 1)
- IL12RB2 (interleukin 12 receptor subunit beta 2)
- TYK2 (tyrosine kinase 2)
- TRAF3 (TNF receptor associated factor 3)
- CARD9 (caspase recruitment domain family member 9)
- TBK1 (TANK binding kinase 1)
- JAK2 (Janus kinase 2)
- IL6R (interleukin 6 receptor)
- IL17RC (interleukin 17 receptor C)
- STAT1 (signal transducer and activator of transcription 1)
- IL21 (interleukin 21)
- IRF3 (interferon regulatory factor 3)
- STAT2 (signal transducer and activator of transcription 2)
- TLR3 (toll like receptor 3)

Study: PMC3477860
